Organism: Homo sapiens
Source: ChIP-Atlas target genes
Method: ChIP-seq peaks within 1 kb of the transcription start site, averaged over public experiments; at most 1,000 genes are listed

Genes ranked by mean peak score (80):
- FOXS1 (forkhead box S1)
- SLC8A2 (solute carrier family 8 member A2)
- RBM24 (RNA binding motif protein 24)
- CLMP (CXADR like cell adhesion molecule)
- COL6A1 (collagen type VI alpha 1 chain)
- BSX (brain specific homeobox)
- ACTG2 (actin gamma 2, smooth muscle)
- IL11 (interleukin 11)
- ANPEP (alanyl aminopeptidase, membrane)
- TRIM31 (tripartite motif containing 31)
- LMTK3 (lemur tail kinase 3)
- NPY2R (neuropeptide Y receptor Y2)
- AMN (amnion associated transmembrane protein)
- WT1 (WT1 transcription factor)
- ATOSA (atos homolog A)
- CYP4F8 (cytochrome P450 family 4 subfamily F member 8)
- DRP2 (dystrophin related protein 2)
- MYO18A (myosin XVIIIA)
- PALM2AKAP2 (PALM2 and AKAP2 fusion)
- WFIKKN2 (WAP, follistatin/kazal, immunoglobulin, kunitz and netrin domain containing 2)
- NFKBIL1 (NFKB inhibitor like 1)
- MYMK (myomaker, myoblast fusion factor)
- ATP6V1G2 (ATPase H+ transporting V1 subunit G2)
- ADGRG7 (adhesion G protein-coupled receptor G7)
- ATP1A4 (ATPase Na+/K+ transporting subunit alpha 4)
- ASB2 (ankyrin repeat and SOCS box containing 2)
- SLC45A2 (solute carrier family 45 member 2)
- LPAR6 (lysophosphatidic acid receptor 6)
- CD5L (CD5 molecule like)
- ZNF273 (zinc finger protein 273)
- DCHS1 (dachsous cadherin-related 1)
- USP17L15 (ubiquitin specific peptidase 17 like family member 15)
- ZNF595 (zinc finger protein 595)
- NCF2 (neutrophil cytosolic factor 2)
- HNF4A (hepatocyte nuclear factor 4 alpha)
- HSD17B12 (hydroxysteroid 17-beta dehydrogenase 12)
- SPANXC (SPANX family member C)
- APCDD1L (APC down-regulated 1 like)
- ABLIM1 (actin binding LIM protein 1)
- LRFN3 (leucine rich repeat and fibronectin type III domain containing 3)
- EN1 (engrailed homeobox 1)
- CYSRT1 (cysteine rich tail 1)
- CD300LD (CD300 molecule like family member d)
- ATP1A3 (ATPase Na+/K+ transporting subunit alpha 3)
- PDE6B (phosphodiesterase 6B)
- XIRP1 (xin actin binding repeat containing 1)
- PCDHGC4 (protocadherin gamma subfamily C, 4)
- FIGNL2 (fidgetin like 2)
- RALYL (RALY RNA binding protein like)
- ANKRD1 (ankyrin repeat domain 1)
- PTPN5 (protein tyrosine phosphatase non-receptor type 5)
- NMNAT2 (nicotinamide nucleotide adenylyltransferase 2)
- CTXN2 (cortexin 2)
- KLK14 (kallikrein related peptidase 14)
- RAD51D (RAD51 paralog D)
- C1orf105 (chromosome 1 open reading frame 105)
- CLSTN2 (calsyntenin 2)
- SCGB1D1 (secretoglobin family 1D member 1)
- NPHS1 (NPHS1 adhesion molecule, nephrin)
- DIS3L (DIS3 like exosome 3'-5' exoribonuclease)
- NRGN (neurogranin)
- GPR83 (G protein-coupled receptor 83)
- PYGO1 (pygopus family PHD finger 1)
- NHLH2 (nescient helix-loop-helix 2)
- WDR13 (WD repeat domain 13)
- USO1 (USO1 vesicle transport factor)
- GET1 (guided entry of tail-anchored proteins factor 1)
- TSBP1 (testis expressed basic protein 1)
- PHOX2A (paired like homeobox 2A)
- BCL2L14 (BCL2 like 14)
- IL31 (interleukin 31)
- MAGED4B (MAGE family member D4B)
- MAGED4 (MAGE family member D4)
- PRKACG (protein kinase cAMP-activated catalytic subunit gamma)
- CYP2A13 (cytochrome P450 family 2 subfamily A member 13)
- ZNF701 (zinc finger protein 701)
- KRTAP5-1 (keratin associated protein 5-1)
- STRIP2 (striatin interacting protein 2)
- CDH1 (cadherin 1)
- MMP13 (matrix metallopeptidase 13)

Factor: SERPINE1 (serpin family E member 1)
